Set: intracranial arterial disease
Species: Homo sapiens
Database: Harmonizome dataset GWASdb SNP-Disease Associations
Link: http://jjwanglab.org/gwasdb/gwasdb2/gwasdb2/go_trait/DOID:13089
Set type: disease
Association: gene-disease associations by manual GWAS curation
Measurement: genetic association by data aggregation from genome-wide association and other genetic association studies

Genes (118):
CDKN2B-AS1, TRIM65, CNNM2, TRIM47, STARD13, WBP2, EDNRA, RNF213, BOLL, PDCD11, FBF1, ALDH2, BET1L, MRPL38, NT5C2, SH3TC2, PMF1, UNC13D, COL25A1, MTHFD1, CHRM2, RHBG, PTGDR, ACOX1, ZNF534,
AGMO, AMZ2P1, CALHM1, PRDM16, TRPM1, ASIC2, GALNT14, DRC8, PPP1R36, CHL1, LEPROTL1, SETBP1, FOXP2, XPNPEP1, CNTNAP2, PITRM1, PIKFYVE, IGSF21, DACT3, KIRREL3, LOC285692, TGFA, DHX57, GEMIN6, MAP3K1,
CARINH, APBB2, CACNA1E, ARHGEF11, BCAT1, SLC25A44, GNG12, HMGA2, ICA1L, GNA13, TTC1, SEMA6B, KCNK2, NCOA2, GMDS, CALCRL, PPM1H, FHOD3, PTPRZ1, PCGF6, NGEF, MYO6, GYS2, PRKAB1, AGBL1,
COLGALT2, SH3PXD2A, LARGE1, SRSF7, LRRTM4, CARF, AK9, EFEMP1, GALM, CDH13, WASF3, RHBDD1, FGF17, PLXNA2, ABLIM1, OSBPL8, IL17RB, ITPR3, SIM1, PON2, CCDC102A, PDGFB, AKAP5, ITPRID1, PAFAH2,
ZBTB1, TBX18, NINJ2, SLC4A4, TSPAN18, HIVEP3, CARMIL1, ADAMTS17, ADGRB3, GPSM3, CACNA2D3, CNTN5, MDS2, STX2, ADAMTS6, NRXN3, RBM47, CNTN4
